GO term: telomere maintenance via telomerase
Species: Sus scrofa
Database: Gene Ontology annotations
Description: The maintenance of proper telomeric length by the addition of telomeric repeats by telomerase.
Identifier: GO:0007004
Synonyms: telomerase-dependent telomere maintenance
Parent terms: is a RNA-templated DNA biosynthetic process; is a telomere maintenance via telomere lengthening
Aspect: biological process
Evidence codes: IBA biological aspect of ancestor; IEA electronic annotation

Genes annotated directly (2):
- PTGES3 (prostaglandin E synthase 3): involved in, IBA
- RPA1 (replication protein A1): involved in, IBA

Genes annotated directly: involved in, IEA (8):
ACD, DKC1, HMBOX1, NOP10, POT1, TEP1, WRAP53, XRCC5

Genes annotated directly: involved in, IBA; IEA (4):
GAR1 RAD50 TERF1 TERT
